Gene list: MP:0002086 abnormal extraembryonic tissue morphology
Species: Mus musculus
Database: Enrichr library MGI Mammalian Phenotype 2017
Set type: genes associated with a phenotype

Genes (103):
Ptk2 Cdh1 Hsp90b1 Terf1 Ctnnb1 Brca1 Rock2 Ets2 Sos1 Ppp1r8 Ovol2 G6pdx Procr S100a8 Dab2 Epb41l5 Zfx Nbn Tjp1 Fgfr1 Tlx2 Bptf Hnf1b Vps26a Htt
Cripto Axin1 Wnt3 Trrap Ctnna1 Chrd Dad1 Gcm1 Zic3 Brca2 Itgb8 Hsd17b12 Smad1 Zbtb17 Nodal Fn1 Hgs Fxn Cycs Pnpla6 Foxf1 Crebbp Lama5 Smad4 Rlim
Pdpk1 Asb4 Med1 Itgav Dnajb6 Mtor Pknox1 Pelo Slc34a2 Gnpnat1 Pisd Ezh2 Pmm2 Suz12 Smad2 Incenp Ldb1 Nf2 Hand1 Numb Snx13 Tln1 Smad5 Ss18 Vcam1
Itga5 Nr6a1 Rxra Trim28 Plcb3 Hsf1 Gpx4 Gab1 Nsd1 Lamb1 Cops2 Pofut2 Zfp568 Furin Ugcg Ext1 Cited1 Tfap2c Gna13 Nkx2-5 Ppard Ppp3r1 Hnf4a Plpp3 F3
Hnrnpu Commd1 Tgfb1
